multivesicular body membrane
Xenopus laevis, Gene Ontology annotations

The lipid bilayer surrounding a multivesicular body.

Identifier: GO:0032585
Synonyms: multivesicular endosome membrane; MVB membrane; MVE membrane
Parent terms: is a late endosome membrane; part of multivesicular body
Aspect: cellular component
Evidence codes: IEA electronic annotation

Genes annotated directly: located in, IEA (8):
- abcb6.L (ATP binding cassette subfamily B member 6 (LAN blood group) L homeolog)
- atp13a2.L (ATPase cation transporting 13A2 L homeolog)
- hgs.L (hepatocyte growth factor-regulated tyrosine kinase substrate L homeolog)
- laptm4b.L (lysosomal protein transmembrane 4 beta L homeolog)
- laptm4b.S (lysosomal protein transmembrane 4 beta S homeolog)
- nsg1.L (neuronal vesicle trafficking associated 1 L homeolog)
- nsg1.S (neuronal vesicle trafficking associated 1 S homeolog)
- sorl1.L (sortilin-related receptor, L(DLR class) A repeats containing L homeolog)
